Organism: Homo sapiens
Source: GeneSigDB
Tissue: Brain
Study organism: Human
Platform: affy_U133A
Source paper: PMID 16397228, Table31

Genes (54):
BGN C1R C5AR1 CA3 CAV1 CAV2 CD14 CD163 CEBPD CHI3L1 CHI3L2 COL5A1 COL6A2 CXCL8 DPYD EGFR EMP3 FABP5 FCGR3B FN1 GBP1 GPNMB HILPDA HMOX1 HSPA6
IFI30 IGFBP2 LOX LTF LYZ MEOX2 MMP9 NAMPT NNMT PDPN PTX3 S100A11 S100A8 SEC61G SERPINA1 SERPINA3 SERPINE1 SHOX2 SLC16A3 SLC2A3 SOD2 STAB1 TAGLN TCIM TGFBI
THBS1 TIMP1 UPP1 VSIG4

Signature: Brain_Tso06_58genes
Table 3. Distinct GAGs expressed at higher levels in primary glioblastomas compared with astrocytomas NOTE: Analysis was based on a cutoff of a 2.5-fold increase in relative expression (P < 0.05) in primary glioblastomas compared with astrocytomas.
